microRNA set: Pkd2
Species: Mus musculus
Database: miEAA, miRTarBase mature

microRNAs (15):
mmu-miR-129-1-3p, mmu-miR-129-2-3p, mmu-miR-150-5p, mmu-miR-1896, mmu-miR-1971, mmu-miR-1981-5p, mmu-miR-3064-5p, mmu-miR-3083-5p, mmu-miR-3085-3p, mmu-miR-3094-5p, mmu-miR-3110-5p, mmu-miR-340-5p, mmu-miR-3473b, mmu-miR-5125, mmu-miR-5127
